Organism: Homo sapiens
Source: Harmonizome
curated annotations of genes with biological processes

## negative regulation of protein localization to chromosome, telomeric region
Genes: MACROH2A1, TERF1

## positive regulation of single stranded viral RNA replication via double stranded DNA intermediate
Any process that activates or increases the frequency, rate or extent of retroviral genome replication. (Gene Ontology, GO_0045870)
Genes: TOP2A, TOP2B

## vascular endothelial growth factor receptor-1 signaling pathway
Any series of molecular signals initiated by the binding of an extracellular ligand to a vascular endothelial growth factor receptor-1 (VEGFR-1) located on the surface of the receiving cell, and ending with regulation of a downstream cellular process, e.g. transcription. (Gene Ontology, GO_0036323)
Genes: FLT1

## negative regulation of termination of RNA polymerase II transcription
Genes: SCAF4, SCAF8

## regulation of phospholipase C-activating G protein-coupled receptor signaling pathway
Any process that modulates the frequency, rate or extent of phospholipase C-activating G-protein coupled receptor signaling pathway. (Gene Ontology, GO_1900736)
Genes: BICD1, CHGA, F2, GRP

## regulation of DNA damage response, signal transduction by p53 class mediator resulting in transcription of p21 class mediator
Any process that modulates the frequency, rate or extent of DNA damage response, signal transduction by p53 class mediator resulting in transcription of p21 class mediator. (Gene Ontology, GO_1902162)
Genes: COPS3, ING4, PYHIN1, RPL26, ZNF385A, ZNHIT1

## regulation of RNA polymerase II transcription preinitiation complex assembly
Any process that modulates the frequency, rate or extent of RNA polymerase II transcriptional preinitiation complex assembly. (Gene Ontology, GO_0045898)
Genes: ATF7IP, HMGB1, PSMC6, THRA, TP53

## negative regulation of hepatocyte growth factor receptor signaling pathway
Any process that stops, prevents or reduces the frequency, rate or extent of hepatocyte growth factor receptor signaling pathway. (Gene Ontology, GO_1902203)
Genes: ADAMTS12

## regulation of adenylate cyclase-activating G protein-coupled receptor signaling pathway
Genes: APLP1, GSK3A, LRPAP1, MRAP2, PRKCA

## positive regulation of snRNA transcription by RNA polymerase II
Genes: LARP7, MEPCE, MYOD1, ZNF143

## positive regulation of fibroblast growth factor receptor signaling pathway
Any process that activates or increases the frequency, rate or extent of fibroblast growth factor receptor signaling pathway activity. (Gene Ontology, GO_0045743)
Genes: DSTYK, FGFBP3, NPTN, PRKD2, SMOC2

## transcription elongation by RNA polymerase I
The extension of an RNA molecule after transcription initiation and promoter clearance at an RNA polymerase I specific promoter by the addition of ribonucleotides catalyzed by RNA polymerase I. (Gene Ontology, GO_0006362)
Genes: POLR1E

## negative regulation of transcription from RNA polymerase II promoter in response to endoplasmic reticulum stress
Any process that stops, prevents, or reduces the frequency, rate or extent of transcription from an RNA polymerase II promoter as a result of an endoplasmic reticulum stress. (Gene Ontology, GO_1990441)
Genes: JUN, NCK1

## positive regulation of telomeric DNA binding
Genes: ACD, PINX1

## negative regulation of termination of RNA polymerase II transcription, poly(A)-coupled
Genes: SCAF4, SCAF8

## positive regulation of transcription from RNA polymerase II promoter in response to hypoxia
Any process that increases the frequency, rate or extent of transcription from an RNA polymerase II promoter as a result of a hypoxia stimulus. (Gene Ontology, GO_0061419)
Genes: HIF1A, NFE2L2, RBPJ, VEGFA

## regulation of single-stranded telomeric DNA binding
Any process that modulates the frequency, rate or extent of binding to single-stranded telomeric DNA. (Gene Ontology, GO_0060380)
Genes: ACD

## negative regulation of transcription by RNA polymerase III
Any process that stops, prevents, or reduces the frequency, rate or extent of transcription from an RNA polymerase III promoter. (Gene Ontology, GO_0016480)
Genes: MAF1, NAB2, PRDX5

## vascular endothelial growth factor receptor-3 signaling pathway
Genes: CLEC14A

## positive regulation of endothelial cell chemotaxis by VEGF-activated vascular endothelial growth factor receptor signaling pathway
A series of molecular signals initiated by the binding of a vascular endothelial growth factor (VEGF) to a VEGFR on the surface of a cell, which activates or increases the frequency, rate or extent of endothelial cell chemotaxis. (Gene Ontology, GO_0038033)
Genes: HSPB1, KDR, PRKD1, PRKD2, VEGFA

## positive regulation of transcription from RNA polymerase II promoter by galactose
Any process involving galactose that activates or increases the rate of transcription from an RNA polymerase II promoter. (Gene Ontology, GO_0000435)
Genes: NCOA1

## positive regulation of termination of RNA polymerase II transcription, poly(A)-coupled
Any process that activates or increases the frequency, rate or extent of termination of RNA polymerase II transcription, poly(A)-coupled. (Gene Ontology, GO_2000806)
Genes: SETX

## nitrogen catabolite regulation of transcription from RNA polymerase II promoter
A transcription regulation process in which the presence of one nitrogen source leads to the modulation of the frequency, rate, or extent of transcription, from an RNA polymerase II promoter, of specific genes involved in the metabolism of other nitrogen sources. (Gene Ontology, GO_0001079)
Genes: NR1H4

## positive regulation of platelet-derived growth factor receptor signaling pathway
Any process that increases the frequency, rate or extent of the platelet-derived growth factor receptor signaling pathway. (Gene Ontology, GO_0010641)
Genes: CNTN1, F7, HIP1, HIP1R

## RNA polymerase I preinitiation complex assembly
The aggregation, arrangement and bonding together of proteins on promoter DNA to form the transcriptional preinitiation complex (PIC), the formation of which is a prerequisite for transcription from an RNA polymerase I promoter. (Gene Ontology, GO_0001188)
Genes: POLR1E, TAF1B

## post-transcriptional tethering of RNA polymerase II gene DNA at nuclear periphery
Genes: NUP107, NUP98, PCID2

## CD4-positive, CD25-positive, alpha-beta regulatory T cell differentiation
The process in which a precursor cell type acquires the specialized features of a CD4-positive, CD25-positive, alpha-beta regulatory T cell. (Gene Ontology, GO_0002361)
Genes: FOXP3, TOX

## positive regulation of RNA polymerase II regulatory region sequence-specific DNA binding
Genes: DAZAP2, DDRGK1, EP300, LAMTOR5

## regulation of glucocorticoid biosynthetic process
Any process that modulates the frequency, rate or extent of the chemical reactions and pathways resulting in the formation of glucocorticoids. (Gene Ontology, GO_0031946)
Genes: DGKQ, H6PD

## negative regulation of regulatory T cell differentiation
Any process that stops, prevents, or reduces the rate of differentiation of regulatory T cells. (Gene Ontology, GO_0045590)
Genes: CTLA4, IRF1, LAG3, MDK, TNFSF4


Collection: GO Biological Process Annotations 2023
